Organism: Homo sapiens
Source: Probes & Drugs

Targets (10):
- OPRM1 (opioid receptor mu 1): biochemical pActivity 5.97
- PDE4A (phosphodiesterase 4A): biochemical pActivity 4.81
- SLC6A2 (solute carrier family 6 member 2): biochemical pActivity 5.56
- CHRM3 (cholinergic receptor muscarinic 3): antagonist; biochemical pActivity 10.22; cellular pActivity 10.36; drug target
- CHRM1 (cholinergic receptor muscarinic 1): antagonist; biochemical pActivity 9.8; cellular pActivity 9.5
- CHRM4 (cholinergic receptor muscarinic 4): antagonist; biochemical pActivity 10.3
- SLC6A4 (solute carrier family 6 member 4): biochemical pActivity 6.52
- CHRM5 (cholinergic receptor muscarinic 5): antagonist; biochemical pActivity 9.9
- SLC6A3 (solute carrier family 6 member 3): biochemical pActivity 6.05
- CHRM2 (cholinergic receptor muscarinic 2): antagonist; biochemical pActivity 9.82; cellular pActivity 10.16

Compound: UMECLIDINIUM
